Compound: Euxanthone
Species: Homo sapiens
Database: Probes & Drugs

Targets (4):
- PPO1: biochemical pActivity 5.34
- PPO2: biochemical pActivity 5.34
- PPO3: biochemical pActivity 5.34
- PPO4: biochemical pActivity 5.34
